microRNA set: GO0005109 frizzled binding
Species: Mus musculus
Database: miEAA, miRWalk GO mature

microRNAs (10):
- mmu-miR-149-5p
- mmu-miR-15a-5p
- mmu-miR-16-5p
- mmu-miR-181a-5p
- mmu-miR-223-3p
- mmu-miR-324-3p
- mmu-miR-758-3p
- mmu-miR-7b-5p
- mmu-miR-9-5p
- mmu-miR-96-5p
